3-demethylubiquinol 3-O-methyltransferase activity
Bos taurus, Gene Ontology annotations

Catalysis of the reaction: a 3-demethylubiquinol + S-adenosyl-L-methionine = a ubiquinol + S-adenosyl-L-homocysteine + H+.

Identifier: GO:0061542
Synonyms: 3-demethylubiquinol-n 3-O-methyltransferase activity
Parent terms: is a O-methyltransferase activity; is a S-adenosylmethionine-dependent methyltransferase activity
Aspect: molecular function
Evidence codes: IBA biological aspect of ancestor; IEA electronic annotation

Genes annotated directly (1):
- COQ3 (coenzyme Q3, methyltransferase): enables, IEA; IBA
